Organism: Caenorhabditis elegans
Source: TransmiR v3, ChIP-seq

Level 1: binding at a predicted promoter (45):
- cel-mir-254
- cel-mir-74
- cel-mir-41
- cel-mir-5595
- cel-mir-230
- cel-mir-2216
- cel-mir-800
- cel-mir-1832a
- cel-mir-356a
- cel-mir-2
- cel-mir-60
- cel-mir-4932
- cel-mir-87
- cel-mir-2953
- cel-mir-38
- cel-mir-34
- cel-mir-249
- cel-mir-1824
- cel-mir-51
- cel-mir-82
- cel-mir-35
- cel-mir-52
- cel-mir-5549
- cel-mir-47
- cel-mir-8206
- cel-mir-8186-1
- cel-mir-73
- cel-mir-71
- cel-mir-354
- cel-mir-37
- cel-mir-1819
- cel-mir-4938
- cel-mir-78
- cel-mir-239a
- cel-mir-84
- cel-mir-4920
- cel-mir-1830
- cel-mir-2221
- cel-mir-40
- cel-mir-246
- cel-mir-39
- cel-mir-53
- cel-mir-2212
- cel-mir-243
- cel-mir-36

Level 2: binding at a promoter supported by high-throughput data (11):
cel-let-7, cel-mir-2215, cel-mir-229, cel-mir-4934, cel-mir-54, cel-mir-55, cel-mir-56, cel-mir-64, cel-mir-65, cel-mir-66, cel-mir-8186-2

Transcription factor: rec-8 (Meiotic recombination protein rec-8)
